ZNF614 (zinc finger protein 614)
Homo sapiens, ChEA3 tissue library, other lower GI

Content: genes co-expressed with the factor in samples of this tissue

Co-expressed genes (300):
RAB11FIP2, TRIM23, MFAP3, DPY19L4, ZNF354C, ZFP1, TAF1A, PGGT1B, G2E3, RMP64, ZNF569, WRN, HAUS6, WDR89, CREB1, ZNF41, ALG10B, ZNF420, ZNF256, RBAK, GABPA, TMEM167A, CCSAP, GRPEL2, RNF2,
ZNF721, MOSMO, ERI1, ZNF780B, ZNF17, SMARCAD1, EFCAB7, C2orf69, ZNF181, ETAA1, BCLAF1, WDR36, ZNF140, RBM26, POT1, CHML, ZNF92, ZNF107, NEDD1, RPRD1A, MANEA, GTF3C3, DNAJB14, ZNF112, CHIC1,
ANKRD18EP, C21orf91, TLCD4-RWDD3, CHM, ZBTB11, HNRNPU, CTDSPL2, SMARCA5, ZBTB44, INTS2, DDX6, TAS2R20, ZNF670, CBR4, IFT70A, ZBTB33, MTX3, SEPTIN7, SPIN4, RBM12B, ZNF260, UBE3A, UBE2Q2, HDX, PDE6C,
EPM2AIP1, ZNF441, CUL5, CCNJ, MAK16, PTAR1, ZNF28, ZNF146, MOB1A, ZNF624, MAP4K5, SMAD5, CEP85L, ZNF699, ZNF736, AASDHPPT, GPR180, AC008914.1, BAG4, RANBP6, HECTD2, SOCS4, RBBP9, MIER3, GNPDA2,
ZBED5, SNX16, ATF2, CASD1, ZNF510, ZBTB41, ZNF322, SAMTOR, ZBED8, PAXBP1, ZDHHC20, MIB1, DENND6A, TRMT5, TIGD7, ERCC8, GTF2A1, RBM27, SUV39H2, ZFP28, LTN1, FAM149B1, ZBTB1, NUFIP2, ZDHHC17,
LIN9, HLTF, SMIM13, ZMYM1, PPAT, MSL2, PFN1P2, TMEM106B, KANSL1L, UBA6, FRS2, SMC6, AGGF1, ZNF627, B4GALT6, TRIQK, CDC27, KATNAL1, CTD-2062F14.2, TAS2R14, ABCE1, MIS12, ZNF300, BBS10, CACNA2D1,
RPS6KB1, IMPACT, ZNF184, ZNF12, MAP3K2, HSPA13, TRAPPC13, AEBP2, NUP54, ZNF678, ADO, SP4, NMD3, AGPS, YOD1, OSBPL8, C18orf54, FAM76B, ERGIC2, ROCK1, IPO11, SUZ12, PUS7L, NAA30, HYCC2,
FPGT, TRNT1, MINDY3, TRUB1, ZNF84, RFX3, FBXO11, PTBP2, SLC25A36, FKTN, CCNT1, TRIM33, ZNF180, ZBTB6, ASF1A, SLC35A5, CDC7, QKI, WDR35, PIAS2, ZNF770, ZFP69, ATAD1, CARNMT1, ELMOD2,
XPO1, KLHL9, ALKBH8, KLHL28, REST, LL22NC03-80A10.6, RP11-526D8.11, CRYZP1, RAD50, RPE, ZNF654, SLC39A10, GPR85, ATP11C, G3BP1, USP37, ZNF25, MATR3, ZBTB26, DZIP3, PCNX4, TMED8, ZNF443, CPSF6, HCFC2,
TAF5, TUBE1, HFM1, ZXDB, CTC-493P15.2, RC3H1, LEMD3, PHF6, TMF1, FXR1, FBXO30, FASTKD2, RP11-814E24.3, KLHL42, RP11-474D14.2, STAM2, PTPN4, ZNF254, SYNCRIP, MTMR7, NXT2, DCUN1D1, PDIK1L, TADA1, TNPO1,
PRKD3, CGGBP1, SMAD4, RCHY1, ZNF117, CAMSAP2, OSGEPL1, ZNF75D, NAB1, DPY19L1P1, MAP3K7, RCBTB2, PURB, DCLRE1A, API5, GYPE, BMI1, RB1, CARF, RBBP4, ZNF564, ZNF24, SLC25A40, IPO7, AACSP1,
HS2ST1, PRDM10, BRAF, MIER1, SLC30A6, TRPC1, DPY19L2P1, LNPEP, FIGNL1, RAB18, FMR1, LYSMD3, POLI, ZRANB2, WDHD1, DCAF16, FGFR1OP2, TASOR, APPL1, YAP1, NFYB, BZW1, ZNF137P, SPCS3, CLK4
